Organism: Homo sapiens
Source: miEAA, miRTarBase mature

microRNAs (10):
hsa-miR-3120-5p hsa-miR-365a-3p hsa-miR-365b-3p hsa-miR-4640-5p hsa-miR-4726-5p hsa-miR-6508-3p hsa-miR-6765-3p hsa-miR-6888-3p hsa-miR-7851-3p hsa-miR-939-3p

microRNA set: PADI3
